# photoreceptor cell R1

Organism: Drosophila melanogaster
Source: FlyBase phenotype annotations (phenotypic class, or the anatomical structure affected)

Outer photoreceptor cell of the adult eye whose rhabdomere is located at the right angle vertex of the longer of the two parallel sides of the trapezoid of rhabdomeres in each ommatidium. It has a single axon that projects along a single lamina optic cartridge (Fischbach and Dittrich, 1989; Wolff and Ready, 1993).

Genes whose perturbation gives this phenotype (72):
- aop (anterior open): aop<yan-1> (ectopic) PMID:10906455; aop<yan-1> PMID:10906455; aop<ACT.GMR> PMID:10655223; 2 more
- aos (argos): aos<Δ3> (somatic clone) PMID:1606617; aos<152> PMID:8812105; aos<Δ7> (somatic clone) PMID:1606617; 2 more
- Apc (APC-like): Apc<Q8> PMID:9657150
- ari-1 (ariadne 1): ari-1<3747> (somatic clone) PMID:10880484
- ave (aveugle): ave<108V> (somatic clone) PMID:16600911
- B-H1 (BarH1): B-H1<sev.PH> PMID:9705222
- ben (bendless): ben<1> PMID:8182464
- bif (bifocal): bif<R47> PMID:16280124; bif<R47> PMID:12467587
- brn (brainiac): brn<l.6P6> PMID:16182276
- CadN (Cadherin-N): CadN<unspecified> (somatic clone) PMID:11683994
- Cds (CDP-diacylglycerol synthase): Cds<1> PMID:7816135
- cnk (connector enhancer of ksr): cnk<sag13L> (somatic clone) PMID:10906455; cnk<sag13L> PMID:10906455
- CSN5 (COP9 signalosome subunit 5): CSN5<quo-1> (somatic clone) PMID:11779478
- cutlet (cutlet): cutlet<rJ865a> PMID:11161570; cutlet<J1> PMID:11161570; cutlet<unspecified> PMID:11161570
- dac (dachshund): dac<1> PMID:7821215; dac<P> PMID:7821215
- DCTN1-p150 (Dynactin 1, p150 subunit): DCTN1-p150<t.hs> PMID:9108366
- Delta (delta): Delta<UAS.cHa> PMID:19153610
- diva (divagari): diva<2> PMID:7857635; diva<1> PMID:7857635
- dock (dreadlocks): dock<04723> PMID:9482841; dock<04723> PMID:10595512
- Dsor1 (Downstream of raf1): Dsor1<XS520> PMID:8722784
- eddy (eddy): eddy<1> PMID:7857635
- egh (egghead): egh<7> PMID:16182276; egh<9pp4> PMID:16182276; egh<3> PMID:16182276
- emc (extra macrochaetae): emc<AP6> (ectopic) PMID:19118542
- eql (equatorial-less): eql<2> PMID:7796535; eql<2> (somatic clone) PMID:7796535
- esc (extra sexcombs): esc<ΔGH> (somatic clone) PMID:9343430
- eya (eyes absent): eya<cli-IID> (somatic clone) PMID:9428512
- faf (fat facets): faf<BX4> (ectopic) PMID:9431804
- fzr (fizzy-related): fzr<x-3> PMID:8885197
- heca (headcase): heca<43> PMID:25210733
- Jra (Jun-related antigen): Jra<S82A.T92A.T107A.hs.sev> PMID:8670899
- limbo (limbo): limbo<1> PMID:7857635
- lz (lozenge): lz<Sprite> PMID:11144353; lz<L> PMID:27747375; lz<K> PMID:27747375; 1 more
- mask (multiple ankyrin repeats single KH domain): mask<10.22> (somatic clone) PMID:11782402
- msn (misshapen): msn<102> (somatic clone) PMID:10595512
- N (Notch): N<act.sev> (somatic clone) PMID:11463374; N<ΔECN.sev> PMID:22814602; N<N724.sev> (somatic clone) PMID:11463374; 9 more
- ninaA (neither inactivation nor afterpotential A): ninaA<3> PMID:1913822
- ninaE (neither inactivation nor afterpotential E): ninaE<17> PMID:1608933; ninaE<ΔAsn20> PMID:8038132
- norpA (no receptor potential A): norpA<P24> PMID:8617767
- not (non-stop): not<02069> PMID:7857635; not<1> PMID:7857635
- Nrt (Neurotactin): Nrt<M100> (somatic clone) PMID:9671493
- ort (ora transientless): ort<1> PMID:2437266; ort<1> PMID:2004416
- otk (off-track): otk<3> (somatic clone) PMID:15456725
- phyl (phyllopod): phyl<2> PMID:7859287; phyl<unspecified> PMID:9428512; phyl<4> PMID:7859287; 6 more
- pnt (pointed): pnt<1230> (somatic clone) PMID:8047146
- Ptp69D (Protein tyrosine phosphatase 69D): Ptp69D<unspecified> PMID:10230791; Ptp69D<H24> (somatic clone) PMID:10648243; Ptp69D<1> (somatic clone) PMID:10230791
- Raf (Raf oncogene): Raf<1> PMID:8013459; Raf<12> PMID:7859287; Raf<12> PMID:8722784; 2 more
- Rap1 (Rap1 GTPase): Rap1<R-1> PMID:1934069; Rap1<rvB3> (somatic clone) PMID:22355117
- Ras64B (Ras oncogene at 64B): Ras64B<V12.sev> PMID:1311054
- Ras85D (Ras oncogene at 85D): Ras85D<V12.sev.3sE> PMID:1311054; Ras85D<V12.sev> PMID:1311054
- rasp (rasp): rasp<T802> PMID:23902690; rasp<T392> (somatic clone, third instar larval stage) PMID:16459296
- rdgA (retinal degeneration A): rdgA<3>; rdgA<1>; rdgA<1> PMID:9183747
- rdgB (retinal degeneration B): rdgB<2> PMID:9221785; rdgB<9> PMID:9927463; rdgB<9> PMID:6811136; 5 more
- retn (retained): retn<89.GAL4> (somatic clone) PMID:15576402
- Rheb (Ras homolog enriched in brain): Rheb<2D1> (somatic clone) PMID:25210733
- rl (rolled): rl<1> PMID:8124723
- ro (rough): ro<sev.PI> (ectopic) PMID:1974228; ro<sev.PII> (ectopic) PMID:1974228; ro<hs.sev1> (ectopic) PMID:1974229
- sbb (scribbler): sbb<4> PMID:10811916; sbb<04440> PMID:10811916; sbb<1> (somatic clone) PMID:10804172; 5 more
- Sema1a (Semaphorin 1a): Sema1a<k13702> PMID:15456725; Sema1a<Δcyto.UAS.Tag:MYC> PMID:16611816
- sev (sevenless): sev<14> (somatic clone) PMID:22355117
- shakB (shaking B): shakB<2> PMID:12177205
- sina (seven in absentia): sina<1> (somatic clone, increased number) PMID:22355117
- sli (slit): sli<k04807b>
- so (sine oculis): so<3> (somatic clone) PMID:9428512
- Sos (Son of sevenless): Sos<x122> PMID:1846090; Sos<34Ea-7> PMID:1846090; Sos<ex63> PMID:1846090
- spi (spitz): spi<2> PMID:9845371; spi<1> PMID:9845371; spi<3> PMID:9845371
- svp (seven up): svp<1> (somatic clone) PMID:18199577; svp<07842> PMID:9651479; svp<1> PMID:15966904; 3 more
- TfIIA-S (Transcription-factor-IIA-S): TfIIA-S<E73> PMID:8557194
- trp (transient receptor potential): trp<P365> PMID:15342118
- Tsc1 (Tsc1): Tsc1<L115R> (somatic clone) PMID:15454083
- unk (unkempt): unk<ex24> (somatic clone) PMID:25210733
- vid (visual system disorganizer): vid<1> PMID:9226435
- Vps4 (Vacuolar protein sorting 4): Vps4<3B1> (somatic clone, third instar larval stage) PMID:25790850

Further genes annotated to more specific terms (11):
cno Cnx99A ktub Lrpprc2 ninaG oc Rab6 rdgB::Rnor\Pitpna rdgC Su(rdgB)116 ttk

Identifier: FBbt:00004213
Synonyms: lamina receptor cell R1; R1
Parent terms: is a outer photoreceptor cell
Child terms with annotated genes: rhabdomere R1 (18)
